Organism: Canis lupus familiaris
Source: Gene Ontology annotations
Aspect: cellular component
Evidence codes: IBA biological aspect of ancestor; IEA electronic annotation

Genes annotated directly (1):
- SUCLG1: part of, IBA; IEA

GO term: succinate-CoA ligase complex (ADP-forming)
A heterodimeric enzyme complex, composed of an alpha and beta chain, most usually found in (but not limited to) bacteria. Functions in the TCA cycle, hydrolyzing succinyl-CoA into succinate and CoA, thereby forming ATP.
Identifier: GO:0009361
Synonyms: succinyl-CoA synthetase, ADP-forming
Parent terms: is a succinate-CoA ligase complex
